LNP1 (Saccharomyces cerevisiae): relations recorded in curated interaction databases

LNP1 interacts with MDM1 (BioGRID) [PMID 22875988]; MRPS17 (BioGRID) [PMID 22875988]; NAB2 (BioGRID) [PMID 19840948]; RTN1 (IntAct/BioGRID) [PMID 22729086]; SLF1 (BioGRID) [PMID 22271760].